# Omeprazole

Organism: Homo sapiens
Source: Harmonizome dataset CTD Gene-Chemical Interactions
Set type: chemical
Association: gene-chemical associations by manual literature curation
Measurement: association by literature curation

A racemate comprising equimolar amounts of (R)- and (S)-omeprazole. (Chemical Entities of Biological Interest Ontology, CHEBI_7772)

Genes (43):
- PARP1 (poly(ADP-ribose) polymerase 1)
- TACR1 (tachykinin receptor 1)
- HMOX1 (heme oxygenase 1)
- CYP2C19 (cytochrome P450 family 2 subfamily C member 19)
- ABCB11 (ATP binding cassette subfamily B member 11)
- CYP1A1 (cytochrome P450 family 1 subfamily A member 1)
- MMP2 (matrix metallopeptidase 2)
- SLC22A2 (solute carrier family 22 member 2)
- EP300 (EP300 lysine acetyltransferase)
- PCNA (proliferating cell nuclear antigen)
- CASP8 (caspase 8)
- SELL (selectin L)
- RELA (RELA proto-oncogene, NF-kB subunit)
- HDC (histidine decarboxylase)
- IGH (immunoglobulin heavy locus)
- MAPK14 (mitogen-activated protein kinase 14)
- TNF (tumor necrosis factor)
- ARNT (aryl hydrocarbon receptor nuclear translocator)
- CYP1B1 (cytochrome P450 family 1 subfamily B member 1)
- MPO (myeloperoxidase)
- TIMP2 (TIMP metallopeptidase inhibitor 2)
- CTSD (cathepsin D)
- CASP3 (caspase 3)
- PRL (prolactin)
- HSPA1A (heat shock protein family A (Hsp70) member 1A)
- CFTR (CF transmembrane conductance regulator)
- CYP2E1 (cytochrome P450 family 2 subfamily E member 1)
- IFNG (interferon gamma)
- EGF (epidermal growth factor)
- CYP2C9 (cytochrome P450 family 2 subfamily C member 9)
- AHR (aryl hydrocarbon receptor)
- CYP2D6 (cytochrome P450 family 2 subfamily D member 6 (gene/pseudogene))
- CCKBR (cholecystokinin B receptor)
- SLC22A5 (solute carrier family 22 member 5)
- PTGS2 (prostaglandin-endoperoxide synthase 2)
- CYP2B6 (cytochrome P450 family 2 subfamily B member 6)
- NCOA1 (nuclear receptor coactivator 1)
- CYP3A4 (cytochrome P450 family 3 subfamily A member 4)
- NR1I2 (nuclear receptor subfamily 1 group I member 2)
- CYP1A2 (cytochrome P450 family 1 subfamily A member 2)
- ABCG2 (ATP binding cassette subfamily G member 2 (JR blood group))
- MMP14 (matrix metallopeptidase 14)
- GAST (gastrin)

Link: http://ctdbase.org/detail.go?type=chem&acc=D009853
